Organism: Homo sapiens
Source: DisGeNET, all sources
Class: Disease or Syndrome

Score below 0.1, mostly text-mined (6):
CYP2D6, OPRM1, ABCB1, UGT2B7, COMT, LOC107987479

Disease: Central nervous system depression (disorder)
UMLS: C0151559
